Organism: Rattus norvegicus
Source: NCI-Nature Pathway Interaction Database, Enrichment Map gene sets
Note: members projected from human orthologs

Genes (48):
Akt1, Bad, Bcl2, Cbl, Crebbp, Crkl, Dok1, Epo, Epor, Fer, Foxo3, Gab1, Grap2, Grb10, Grb2, Gsk3b, Hras, Jak2, Kit, Kitlg, Lyn, Map2k1, Map2k2, Map4k1, Mapk3,
Mapk8, Matk, Mitf, Pdpk1, Pik3c2b, Pik3r1, Pten, Ptpn11, Ptpn6, Ptpro, Raf1, Sh2b2, Shc1, Socs1, Sos1, Spred1, Spred2, Stap1, Stat1, Stat3, Stat5a, Tec, Vav1

Pathway: Signaling events mediated by Stem cell factor receptor (c-Kit)
